# GOBP_POSITIVE_REGULATION_OF_LIPOPROTEIN_PARTICLE_CLEARANCE

Organism: Mus musculus
Source: MSigDB 2026.2.Mm, GO biological process

positive regulation of lipoprotein particle clearance

Members (7):
Anxa2, Gpihbp1, Gpld1, Hnrnpk, Ldlrap1, Lipg, Trem2

Exact source: GO:0010986
